# astral microtubule organization (GO:0030953)

Organism: Rattus norvegicus
Source: miEAA, GO Annotations indirect mature

microRNAs (1):
rno-miR-206-3p
